# erythropoietin-mediated signaling pathway

Organism: Xenopus tropicalis
Source: Gene Ontology annotations
Aspect: biological process
Evidence codes: IBA biological aspect of ancestor

The series of molecular signals initiated by erythropoietin (EPO) binding to the erythropoietin receptor (EPO-R) on the surface of a target cell, and ending with the regulation of a downstream cellular process, e.g. transcription.

Genes annotated directly (2):
- epo (erythropoietin): involved in, IBA
- epor (erythropoietin receptor): involved in, IBA

Identifier: GO:0038162
Synonyms: EPO-R signaling pathway; erythropoietin receptor signaling pathway
Parent terms: is a cytokine-mediated signaling pathway; part of cellular response to erythropoietin
